mitochondrial complex IV deficiency nuclear type 8
Danio rerio, Alliance of Genome Resources disease annotations

A COX deficiency, benign infantile mitochondrial myopathy characterized by normal early development followed by the onset of slowly progressive decline in neurologic function in the first decade of life resulting in gait difficulties, spasticity, dysarthria, hypotonia, and variable intellectual disability that has material basis in homozygous mutation in the TACO1 gene on chromosome 17q23.3.

Identifier: DOID:0070495
Synonyms: MC4DN8; TACO1-related condition
Parent terms: is a autosomal recessive disease; is a COX deficiency, benign infantile mitochondrial myopathy
Evidence codes: IEA electronic annotation

Associated genes (1):
- taco1 (translational activator of mitochondrially encoded cytochrome c oxidase I): implicated via orthology, IEA based on TACO1 (Hsa)
